# Short stature (part 2 of 5)

Organism: Homo sapiens
Source: Human Phenotype Ontology gene annotations

A height below that which is expected according to age and gender norms. Although there is no universally accepted definition of short stature, many refer to "short stature" as height more than 2 standard deviations below the mean for age and gender (or below the 3rd percentile for age and gender dependent norms).

Genes with this phenotype in their diseases, continued:
- COL1A2: Arthrochalasia Ehlers-Danlos syndrome (ORPHA:1899, frequent); combined osteogenesis imperfecta and Ehlers-Danlos syndrome 2 (OMIM:619120, 2/4); osteogenesis imperfecta type 4 (OMIM:166220); 1 more
- SLC16A2: Allan-Herndon-Dudley syndrome (ORPHA:59, occasional)
- CTSK: pycnodysostosis (OMIM:265800)
- LETM1 (leucine zipper and EF-hand containing transmembrane protein 1): Wolf-Hirschhorn syndrome (OMIM:194190, frequent)
- EDNRB: Hirschsprung disease (ORPHA:388, occasional)
- RIT1 (Ras like without CAAX 1): Noonan syndrome (ORPHA:648, very frequent); Noonan syndrome 8 (OMIM:615355, 8/24)
- JAK1: autoinflammation, immune dysregulation, and eosinophilia (OMIM:618999)
- CHD7: CHARGE syndrome (ORPHA:138, frequent)
- SLC25A36: hyperinsulinemic hypoglycemia, familial, 8 (OMIM:620211, 1/2)
- RPS28: Diamond-Blackfan anemia (ORPHA:124, occasional); Diamond-Blackfan anemia 15 with mandibulofacial dysostosis (OMIM:606164, 2/2)
- LGI3: intellectual developmental disorder with muscle tone abnormalities and distal skeletal defects (OMIM:620007, 1/16)
- FOXH1: Semilobar holoprosencephaly (ORPHA:220386, very frequent); Microform holoprosencephaly (ORPHA:280200, frequent); Midline interhemispheric variant of holoprosencephaly (ORPHA:93926, very frequent); 2 more
- SH2B1: Severe early-onset obesity-insulin resistance syndrome due to SH2B1 deficiency (ORPHA:329249, very frequent)
- CDON: Pituitary stalk interruption syndrome (ORPHA:95496, very frequent); Semilobar holoprosencephaly (ORPHA:220386, very frequent); Microform holoprosencephaly (ORPHA:280200, frequent); 3 more
- SON: ZTTK syndrome (OMIM:617140, 10/20)
- MT-TL1: MERRF (ORPHA:551, frequent); MELAS (ORPHA:550, frequent); Kearns-Sayre syndrome (ORPHA:480, occasional); 1 more
- PPP1R15B: microcephaly, short stature, and impaired glucose metabolism 2 (OMIM:616817)
- PRKAR1A: Acrodysostosis 1 with or without hormone resistance (OMIM:101800, 9/10); Acrodysostosis (ORPHA:950, very frequent)
- HYAL2: Muggenthaler-Chowdhury-Chioza syndrome (OMIM:621063, 2/13)
- KCNK3: developmental delay with sleep apnea (OMIM:621402, 2/7)
- CD96: C syndrome (OMIM:211750); C syndrome (ORPHA:1308, frequent)
- TNFRSF11B: juvenile Paget disease (OMIM:239000, 1/1); Juvenile Paget disease (ORPHA:2801, very frequent)
- SGSM3 (small G protein signaling modulator 3): autosomal recessive intellectual developmental disorder 84 (OMIM:620401, 2/2)
- GLI3: Pallister-Hall syndrome (ORPHA:672, frequent); Pallister-Hall syndrome (OMIM:146510)
- TP63: EEC syndrome (ORPHA:1896, occasional); Rapp-Hodgkin syndrome (OMIM:129400)
- GNS: mucopolysaccharidosis type 3D (OMIM:252940, 1/3)
- KCNB1: Non-specific early-onset epileptic encephalopathy (ORPHA:442835, occasional)
- EXT2: Multiple osteochondromas (ORPHA:321, frequent)
- DYNC2I1: short-rib thoracic dysplasia 8 with or without polydactyly (OMIM:615503); Jeune syndrome (ORPHA:474, occasional)
- GH1: isolated growth hormone deficiency type IB (OMIM:612781, 5/5)
- HIRA: 22q11.2 deletion syndrome (ORPHA:567, frequent)
- MCM4: primary immunodeficiency with natural-killer cell deficiency and adrenal insufficiency (OMIM:609981, 5/6)
- XYLT1: XYLT1-CDG (ORPHA:370930, frequent)
- PEX19: Infantile Refsum disease (ORPHA:772, very frequent); Neonatal adrenoleukodystrophy (ORPHA:44, very frequent); peroxisome biogenesis disorder 12A (Zellweger) (OMIM:614886); 1 more
- LMX1B: nail-patella syndrome (OMIM:161200); Nail-patella-like renal disease (ORPHA:2613, very frequent)
- ERCC2 (ERCC excision repair 2, TFIIH core complex helicase subunit): COFS syndrome (ORPHA:1466, very frequent); Xeroderma pigmentosum-Cockayne syndrome complex (ORPHA:220295, very frequent); trichothiodystrophy 1, photosensitive (OMIM:601675); 1 more
- RSPH4A: primary ciliary dyskinesia 11 (OMIM:612649)
- FILIP1: neuromuscular disorder, congenital, with dysmorphic facies (OMIM:620775, 1/4)
- LEF1: Ectodermal dysplasia 17 with or without limb malformations (OMIM:621224, 1/3)
- ESCO2: Juberg-Hayward Syndrome (OMIM:216100)
- VLDLR: cerebellar ataxia, impaired intellectual development, and dysequilibrium syndrome 1 (OMIM:224050); Dysequilibrium syndrome (ORPHA:1766, frequent)
- PTPN11 (protein tyrosine phosphatase non-receptor type 11): Noonan syndrome (ORPHA:648, very frequent); Noonan syndrome with multiple lentigines (ORPHA:500, frequent); LEOPARD syndrome 1 (OMIM:151100, 2/9); 1 more
- TRRAP: developmental delay with or without dysmorphic facies and autism (OMIM:618454, 7/23)
- TMEM67: RHYNS Syndrome (OMIM:602152)
- BUB3: Mosaic variegated aneuploidy syndrome (ORPHA:1052, very frequent)
- GABRA2: Non-specific early-onset epileptic encephalopathy (ORPHA:442835, occasional)
- ADAMTS17: Weill-Marchesani syndrome (ORPHA:3449, very frequent); Weill-Marchesani 4 syndrome, recessive (OMIM:613195, 5/7)
- CREBBP: Rubinstein-Taybi syndrome due to 16p13.3 microdeletion (ORPHA:353281, frequent); Rubinstein-Taybi syndrome due to CREBBP mutations (ORPHA:353277, frequent); Rubinstein-Taybi syndrome due to CREBBP mutations (OMIM:180849, 4/6); 1 more
- BCR: Distal 22q11.2 microdeletion syndrome (ORPHA:261330, very frequent)
- CLTC: Non-specific early-onset epileptic encephalopathy (ORPHA:442835, occasional)
- NOS3: Moyamoya Disease 8 (OMIM:621469, 1/2)
- NRCAM: neurodevelopmental disorder with neuromuscular and skeletal abnormalities (OMIM:619833, 2/8)
- PIEZO1: lymphatic malformation 6 (OMIM:616843, 1/10)
- ABHD5: Neutral lipid storage disease with ichthyosis (ORPHA:98907, frequent)
- DDOST: DDOST-CDG (ORPHA:300536, very frequent)
- GTF2IRD2 (GTF2I repeat domain containing 2): Williams syndrome (ORPHA:904, very frequent)
- CUX1: global developmental delay with or without impaired intellectual development (OMIM:618330, 2/9)
- FLI1: Jacobsen syndrome (ORPHA:2308, frequent)
- ADA2: Diamond-Blackfan anemia (ORPHA:124, occasional)
- BUB1B (BUB1 mitotic checkpoint serine/threonine kinase B): Mosaic variegated aneuploidy syndrome (ORPHA:1052, very frequent); mosaic variegated aneuploidy syndrome 1 (OMIM:257300)
- SOX9: Campomelic dysplasia (ORPHA:140, frequent)
- IDH2: Maffucci syndrome (ORPHA:163634, frequent)
- RNF168: RIDDLE syndrome (OMIM:611943); RIDDLE syndrome (ORPHA:420741, very frequent)
- TRPS1: Trichorhinophalangeal syndrome type 1 (ORPHA:77258, very frequent); trichorhinophalangeal syndrome type I (OMIM:190350, 3/3); trichorhinophalangeal syndrome, type III (OMIM:190351, 2/2); 1 more
- ZBTB20: Primrose syndrome (OMIM:259050); Intellectual disability-cataracts-calcified pinnae-myopathy syndrome (ORPHA:3042, frequent)
- COL9A3 (collagen type IX alpha 3 chain): Multiple epiphyseal dysplasia due to collagen 9 anomaly (ORPHA:166002, occasional)
- CTNS: nephropathic cystinosis (OMIM:219800, 15/15)
- TGIF1: Semilobar holoprosencephaly (ORPHA:220386, very frequent); Microform holoprosencephaly (ORPHA:280200, frequent); Midline interhemispheric variant of holoprosencephaly (ORPHA:93926, very frequent); 2 more
- SDCCAG8: Senior-Loken syndrome (ORPHA:3156, very frequent); Bardet-Biedl syndrome 16 (OMIM:615993, 2/2); Bardet-Biedl syndrome (ORPHA:110, frequent)
- PLCH1 (phospholipase C eta 1): Alobar holoprosencephaly (ORPHA:93925, very frequent)
- VDR: Hypocalcemic vitamin D-resistant rickets (ORPHA:93160, frequent)
- NDUFB11: linear skin defects with multiple congenital anomalies 1 (OMIM:309801, 3/9)
- PARS2: Non-specific early-onset epileptic encephalopathy (ORPHA:442835, occasional)
- NFIX: Marshall-Smith syndrome (OMIM:602535, 12/17)
- DOLK: DK1-CDG (ORPHA:91131, occasional)
- TBL1XR1: Pierpont syndrome (OMIM:602342, 6/6)
- GATM: Fanconi renotubular syndrome 1 (OMIM:134600)
- HDAC8: Cornelia de Lange syndrome 5 (OMIM:300882); Wilson-Turner syndrome (ORPHA:3459, very frequent); Cornelia de Lange syndrome (ORPHA:199, very frequent)
- BRPF1: Distal deletion 3p syndrome (ORPHA:1620, very frequent)
- SETD5: Distal deletion 3p syndrome (ORPHA:1620, very frequent)
- UBE3B: oculocerebrofacial syndrome, Kaufman type (OMIM:244450)
- MT-TK: MERRF (ORPHA:551, frequent)
- GDF5: Angel-shaped phalango-epiphyseal dysplasia (ORPHA:63442, frequent); brachydactyly type C (OMIM:113100, frequent); Brachydactyly type C (ORPHA:93384, occasional); 3 more
- ATP5F1D: Isolated ATP synthase deficiency (ORPHA:254913, occasional); mitochondrial complex V (ATP synthase) deficiency, nuclear type 5 (OMIM:618120, 1/2)
- CACHD1: Davis-Wells syndrome (OMIM:621566, 1/3)
- POLR3B: leukodystrophy, hypomyelinating, 8, with or without oligodontia and/or hypogonadotropic hypogonadism (OMIM:614381); leukodystrophy, hypomyelinating, 7, with or without oligodontia and/or hypogonadotropic hypogonadism (OMIM:607694)
- LIMK1: Williams syndrome (ORPHA:904, very frequent)
- SMO: Hirschsprung disease (ORPHA:388, occasional); congenital hypothalamic hamartoma syndrome (OMIM:241800, 1/2)
- TTC21B: asphyxiating thoracic dystrophy 4 (OMIM:613819, 1/2); Jeune syndrome (ORPHA:474, occasional)
- UGGT1: Congenital disorder of glycosylation, type IICC (OMIM:621381, 4/11)
- PCYT1A: Congenital Generalized Lipodystrophy Type 5 (OMIM:620680, 2/2); spondylometaphyseal dysplasia-cone-rod dystrophy syndrome (OMIM:608940, 10/10)
- NR5A1 (nuclear receptor subfamily 5 group A member 1): 46,XX gonadal dysgenesis (ORPHA:243, occasional)
- B4GALT7: Ehlers-Danlos syndrome, spondylodysplastic type, 1 (OMIM:130070, 29/29); B4GALT7-related spondylodysplastic Ehlers-Danlos syndrome (ORPHA:75496, very frequent)
- DYM: Smith-McCort dysplasia 1 (OMIM:607326, 1/1)
- NDN: Prader-Willi syndrome due to paternal deletion of 15q11q13 type 2 (ORPHA:177904, frequent); Prader-Willi syndrome due to paternal deletion of 15q11q13 type 1 (ORPHA:177901, frequent); Prader-Willi syndrome due to imprinting mutation (ORPHA:177910, frequent); 1 more
- ATP6V1B2: Zimmermann-Laband syndrome 2 (OMIM:616455, 1/2)
- RPS10: Diamond-Blackfan anemia (ORPHA:124, occasional)
- MVK: Mevalonic aciduria (ORPHA:29, very frequent); mevalonic aciduria (OMIM:610377, 3/3)
- FANCB: Fanconi anemia (ORPHA:84, very frequent)
- BBS2: Bardet-Biedl syndrome (ORPHA:110, frequent)
- LGI1 (leucine rich glioma inactivated 1): developmental and epileptic encephalopathy 121 (OMIM:621475, 1/5)
- GTF2IRD1: Williams syndrome (ORPHA:904, very frequent)
- SLC6A19: Hartnup disease (OMIM:234500, occasional); Hartnup disease (ORPHA:2116, occasional)
- CYP27B1: Hypocalcemic vitamin D-dependent rickets (ORPHA:289157, frequent)
- PRKG2: acromesomelic dysplasia 4 (OMIM:619636, 1/1)
- RNASEH2A: Aicardi-Goutières syndrome (ORPHA:51, frequent)
- FBXO11: intellectual developmental disorder with dysmorphic facies and behavioral abnormalities (OMIM:618089, 4/20)
- POLR3H: 46,XX gonadal dysgenesis (ORPHA:243, occasional)
- ZMYM2: neurodevelopmental-craniofacial syndrome with variable renal and cardiac abnormalities (OMIM:619522, 1/19)
- GJB6: Clouston syndrome (OMIM:129500)
- RNASEH2B: Aicardi-Goutières syndrome (ORPHA:51, frequent)
- ZRSR2: orofaciodigital syndrome 21 (OMIM:301132, 3/5)
- PWRN1: Prader-Willi syndrome (OMIM:176270, very frequent)
- TBK1: autoinflammation with arthritis and vasculitis (OMIM:620880, 1/2)
- WDR83OS (WD repeat domain 83 opposite strand): neurodevelopmental disorder with variable familial hypercholanemia (OMIM:621016, 2/10)
- FIG4: Yunis-Varon syndrome (ORPHA:3472, frequent)
- UBE4B: 1p36 deletion syndrome (ORPHA:1606, occasional)
- MYCN: Feingold syndrome type 1 (ORPHA:391641, very rare)
- HNRNPH1: neurodevelopmental disorder with craniofacial dysmorphism and skeletal defects (OMIM:620083, 5/6)
- IDH1: Maffucci syndrome (ORPHA:163634, frequent); Metaphyseal chondromatosis with D-2-hydroxyglutaric aciduria (ORPHA:99646, frequent)
- KCNH1: Temple-Baraitser syndrome (ORPHA:420561, frequent)
- LTBP3: geleophysic dysplasia 3 (OMIM:617809, 3/3); brachyolmia-amelogenesis imperfecta syndrome (OMIM:601216, 4/4); Geleophysic dysplasia (ORPHA:2623, very frequent)
- ALS2: amyotrophic lateral sclerosis type 2, juvenile (OMIM:205100, 1/3)
- GGPS1: muscular dystrophy, congenital hearing loss, and ovarian insufficiency syndrome (OMIM:619518, 8/11)
- CCN6: Progressive pseudorheumatoid dysplasia (ORPHA:1159, frequent)
- UBR5: neurodevelopmental disorder with speech delay and behavioral abnormalities (OMIM:621372, 2/22)
- PEX10 (peroxisomal biogenesis factor 10): Infantile Refsum disease (ORPHA:772, very frequent); Neonatal adrenoleukodystrophy (ORPHA:44, very frequent); Zellweger syndrome (ORPHA:912, very frequent)
- TRAPPC10: neurodevelopmental disorder with microcephaly, short stature, and speech delay (OMIM:620027); Autosomal recessive primary microcephaly (ORPHA:2512, very frequent)
- FUCA1: fucosidosis (OMIM:230000, 2/2)
- PEX14: Infantile Refsum disease (ORPHA:772, very frequent); Neonatal adrenoleukodystrophy (ORPHA:44, very frequent); Zellweger syndrome (ORPHA:912, very frequent)
- MCPH1 (microcephalin 1): microcephaly 1, primary, autosomal recessive (OMIM:251200, occasional); Autosomal recessive primary microcephaly (ORPHA:2512, very frequent)
- COL9A2: Multiple epiphyseal dysplasia due to collagen 9 anomaly (ORPHA:166002, occasional); Stickler syndrome, type 5 (OMIM:614284, 8/8)
- RPS17: Diamond-Blackfan anemia 4 (OMIM:612527); Diamond-Blackfan anemia (ORPHA:124, occasional)
- WDR62: Autosomal recessive primary microcephaly (ORPHA:2512, very frequent)
- FANCD2: Fanconi anemia (ORPHA:84, very frequent); Fanconi anemia complementation group D2 (OMIM:227646)
- CEP63: Seckel syndrome 6 (OMIM:614728, 3/3); Seckel syndrome (ORPHA:808, very frequent)
- PGAP1: intellectual disability, autosomal recessive 42 (OMIM:615802, 1/2)
- TSHR: Thyroid hypoplasia (ORPHA:95720, frequent); Athyreosis (ORPHA:95713, frequent)
- OCA2: Prader-Willi syndrome due to paternal deletion of 15q11q13 type 2 (ORPHA:177904, frequent); Prader-Willi syndrome due to paternal deletion of 15q11q13 type 1 (ORPHA:177901, frequent); Prader-Willi syndrome due to maternal uniparental disomy of chromosome 15 (ORPHA:98754, frequent)
- WDR4 (WDR4 tRNA N7-guanosine methyltransferase non-catalytic subunit): microcephaly, growth deficiency, seizures, and brain malformations (OMIM:618346, 2/2); Galloway-Mowat syndrome 6 (OMIM:618347, 2/2); Galloway-Mowat syndrome (ORPHA:2065, frequent)
- NBAS: short stature-optic atrophy-Pelger-Huët anomaly syndrome (OMIM:614800, 34/34)
- ERF: Chitayat syndrome (OMIM:617180)
- SECISBP2: Short stature-delayed bone age due to thyroid hormone metabolism deficiency (ORPHA:171706, occasional); thyroid hormone metabolism, abnormal 1 (OMIM:609698, 2/4)
- STAT5B (signal transducer and activator of transcription 5B): Laron syndrome with immunodeficiency (ORPHA:220465, frequent); growth hormone insensitivity syndrome with immune dysregulation 2, autosomal dominant (OMIM:618985, 6/9)
- KCNC3: Spinocerebellar ataxia type 13 (ORPHA:98768, very rare)
- EIF4A3: Richieri Costa-Pereira syndrome (OMIM:268305); Richieri Costa-Pereira syndrome (ORPHA:3102, frequent)
- ADAT3: intellectual disability-strabismus syndrome (OMIM:615286); Intellectual disability-strabismus syndrome (ORPHA:363528, frequent)
- TAF13: intellectual developmental disorder, autosomal recessive 60 (OMIM:617432); Autosomal recessive primary microcephaly (ORPHA:2512, very frequent)
- DHPS: neurodevelopmental disorder with seizures and speech and walking impairment (OMIM:618480, 1/5)
- MAP2K2 (mitogen-activated protein kinase kinase 2): cardiofaciocutaneous syndrome 4 (OMIM:615280, 5/10); Neurofibromatosis-Noonan syndrome (ORPHA:638, very frequent); cardiofaciocutaneous syndrome 1 (OMIM:115150, 12/20); 1 more
- CLTRN: Hartnup disease (ORPHA:2116, occasional)
- CYP11B1: Congenital adrenal hyperplasia due to 11-beta-hydroxylase deficiency (ORPHA:90795, frequent); congenital adrenal hyperplasia due to 11-beta-hydroxylase deficiency (OMIM:202010)
- AVPR2: Arginine vasopressin resistance (ORPHA:223, occasional); diabetes insipidus, nephrogenic, X-linked (OMIM:304800)
- NLRP3 (NLR family pyrin domain containing 3): Muckle-Wells syndrome (OMIM:191900, 3/3); Muckle-Wells syndrome (ORPHA:575, occasional)
- PCCA: propionic acidemia (OMIM:606054)
- PGBD5: neurodevelopmental disorder with seizures, hypotonia, and variable spasticity (OMIM:621482, 5/9)
- SLC4A1: renal tubular acidosis, distal, 4, with hemolytic anemia (OMIM:611590)
- MED13L: Developmental delay-facial dysmorphism syndrome due to MED13L deficiency (ORPHA:369891, occasional)
- ADAMTS10: Weill-Marchesani syndrome 1 (OMIM:277600, 6/6); Weill-Marchesani syndrome (ORPHA:3449, very frequent)
- HYAL1: mucopolysaccharidosis type 9 (OMIM:601492, 1/1); Hyaluronidase deficiency (ORPHA:67041, very frequent)
- CSGALNACT1: skeletal dysplasia, mild, with joint laxity and advanced bone age (OMIM:618870, 4/4)
- STX16: Pseudohypoparathyroidism type 1B (ORPHA:94089, frequent)
- FBN1: Stiff skin syndrome (ORPHA:2833, occasional); geleophysic dysplasia 2 (OMIM:614185, 19/19); stiff skin syndrome (OMIM:184900, occasional); 4 more
- ARCN1: short stature, rhizomelic, with microcephaly, micrognathia, and developmental delay (OMIM:617164, 4/4)
- RNU6ATAC: Mendez-Johnson immunoneurologic syndrome (OMIM:621585, 1/1)
- NDST1: intellectual developmental disorder, autosomal recessive 46 (OMIM:616116, 4/8)
- MITF: coloboma, osteopetrosis, microphthalmia, macrocephaly, albinism, and deafness (OMIM:617306, 1/2)
- TAF4: intellectual developmental disorder, autosomal dominant 73 (OMIM:620450, 1/1)
- FLNA: X-linked Ehlers-Danlos syndrome (ORPHA:75497, very frequent); Congenital short bowel syndrome (ORPHA:2301, frequent); Melnick-Needles syndrome (ORPHA:2484, very frequent); 4 more
- STRA6: microphthalmia, syndromic 9 (OMIM:601186)
- WDR19: Senior-Loken syndrome (ORPHA:3156, very frequent); cranioectodermal dysplasia 4 (OMIM:614378, 1/2); asphyxiating thoracic dystrophy 5 (OMIM:614376, 1/1); 1 more
- SEC24C: 22q11.2 deletion syndrome (ORPHA:567, frequent)
- PPP1CB: Noonan syndrome-like disorder with loose anagen hair (ORPHA:2701, very frequent); Noonan syndrome-like disorder with loose anagen hair 2 (OMIM:617506, 4/5)
- XPA: Xeroderma pigmentosum (ORPHA:910, occasional)
- GLA (galactosidase alpha): Fabry disease (ORPHA:324, frequent)
- EIF4H (eukaryotic translation initiation factor 4H): Williams syndrome (ORPHA:904, very frequent)
- RAD51C: Fanconi anemia (ORPHA:84, very frequent); Fanconi anemia complementation group O (OMIM:613390, 1/1)
- YRDC: Galloway-Mowat syndrome (ORPHA:2065, frequent)
- HSD17B4 (hydroxysteroid 17-beta dehydrogenase 4): Perrault syndrome 1 (OMIM:233400, 2/2)
- SEC24D: Cole-Carpenter syndrome (ORPHA:2050, very frequent); Cole-Carpenter syndrome 2 (OMIM:616294, 6/6)
- CHKA: neurodevelopmental disorder with microcephaly, movement abnormalities, and seizures (OMIM:620023, 4/6)
- UHRF1: ICF syndrome (ORPHA:2268, very frequent)
- NIN: Seckel syndrome (ORPHA:808, very frequent); Microcephalic primordial dwarfism, Dauber type (ORPHA:319675, frequent)
- CDK5RAP2: microcephaly 3, primary, autosomal recessive (OMIM:604804, 1/1); Autosomal recessive primary microcephaly (ORPHA:2512, very frequent)
- NR2F1 (nuclear receptor subfamily 2 group F member 1): Optic atrophy-intellectual disability syndrome (ORPHA:401777, very rare)
- TTN: Classic multiminicore myopathy (ORPHA:324604, frequent)
- NPHP3: Senior-Loken syndrome (ORPHA:3156, very frequent)
- UROS: congenital erythropoietic porphyria (OMIM:263700)
- COG5 (component of oligomeric golgi complex 5): COG5-CDG (ORPHA:263487, frequent); COG5-congenital disorder of glycosylation (OMIM:613612, 5/7)
- ADH5: AMED syndrome, digenic (OMIM:619151, 7/7)
- SET: intellectual developmental disorder, autosomal dominant 58 (OMIM:618106, 1/5)
- DEPDC5: Non-specific early-onset epileptic encephalopathy (ORPHA:442835, occasional)
- SLC13A5: Non-specific early-onset epileptic encephalopathy (ORPHA:442835, occasional); Amelocerebrohypohidrotic syndrome (ORPHA:1946, occasional)
- NBN: Nijmegen breakage syndrome (ORPHA:647, very frequent); Nijmegen breakage syndrome (OMIM:251260)
- EXOSC5: cerebellar ataxia, brain abnormalities, and cardiac conduction defects (OMIM:619576, 1/2)
- RET: Hirschsprung disease (ORPHA:388, occasional)
- IQCB1: Senior-Loken syndrome (ORPHA:3156, very frequent)
- WNT7A: Santos syndrome (OMIM:613005); Fuhrmann syndrome (OMIM:228930, frequent)
- KATNIP: Joubert syndrome 26 (OMIM:616784)
- MMP9: Metaphyseal anadysplasia (ORPHA:1040, very frequent)
- SLC10A7: short stature, amelogenesis imperfecta, and skeletal dysplasia with scoliosis (OMIM:618363, 5/5)
- ARNT2: Septo-optic dysplasia spectrum (ORPHA:3157, frequent); Webb-Dattani syndrome (OMIM:615926, 3/5)
- PEX11B: Infantile Refsum disease (ORPHA:772, very frequent); Neonatal adrenoleukodystrophy (ORPHA:44, very frequent); Zellweger syndrome (ORPHA:912, very frequent)
- USP9X (ubiquitin specific peptidase 9 X-linked): intellectual developmental disorder, X-linked 99, syndromic, female-restricted (OMIM:300968); X-linked female restricted facial dysmorphism-short stature-choanal atresia-intellectual disability (ORPHA:480880, frequent)
- TECPR2: Hereditary sensory and autonomic neuropathy due to TECPR2 mutation (ORPHA:320385, frequent); hereditary spastic paraplegia 49 (OMIM:615031, 5/5)
- STX1A: Williams syndrome (ORPHA:904, very frequent)
- PIGB: acrofrontofacionasal dysostosis 1 (OMIM:201180, obligate)
- POLR3A: Wiedemann-Rautenstrauch syndrome (OMIM:264090); leukodystrophy, hypomyelinating, 7, with or without oligodontia and/or hypogonadotropic hypogonadism (OMIM:607694); Wiedemann-Rautenstrauch syndrome (ORPHA:3455, very frequent); 1 more
- JAGN1 (jagunal vesicle mediated transporter 1): autosomal recessive severe congenital neutropenia due to JAGN1 deficiency (OMIM:616022, 2/14)
- SPRED1: Legius syndrome (ORPHA:137605, occasional)
- PPFIBP1: neurodevelopmental disorder with seizures, microcephaly, and brain abnormalities (OMIM:620024, 7/16)
- TMCO1: craniofacial dysmorphism, skeletal anomalies, and impaired intellectual development 1 (OMIM:213980); Cerebrofaciothoracic dysplasia (ORPHA:1394, frequent)
- PPFIA3: PPFIA3-related neurodevelopmental disorder (OMIM:621122, 2/6)
- SCLT1 (sodium channel and clathrin linker 1): Bardet-Biedl syndrome (ORPHA:110, frequent)
- H4C11: Tessadori-van Haaften neurodevelopmental syndrome 2 (OMIM:619759, 1/1)
- MCTP2: Distal deletion 15q syndrome (ORPHA:1596, frequent)
- ROBO1: Pituitary stalk interruption syndrome (ORPHA:95496, very frequent); pituitary hormone deficiency, combined or isolated, 8 (OMIM:620303, 5/5)
- ALDH18A1: autosomal recessive complex spastic paraplegia type 9B (OMIM:616586); Autosomal recessive spastic paraplegia type 9B (ORPHA:447760, occasional); hereditary spastic paraplegia 9A (OMIM:601162); 1 more
- MSH4: 46,XX gonadal dysgenesis (ORPHA:243, occasional)
- VPS33B: Progressive Familial Intrahepatic Cholestasis 12 (OMIM:620010, 1/3)
- TBX4 (T-box transcription factor 4): Familial clubfoot due to 17q23.1q23.2 microduplication (ORPHA:238578, frequent); 17q23.1q23.2 microdeletion syndrome (ORPHA:261279, frequent); coxopodopatellar syndrome (OMIM:147891)
- EXT1: Multiple osteochondromas (ORPHA:321, frequent); Trichorhinophalangeal syndrome type 2 (ORPHA:502, very frequent); exostoses, multiple, type 1 (OMIM:133700, 1/27)
- RAP1GDS1: Alfadhel syndrome (OMIM:620655, 1/1)
- SOS1: Noonan syndrome 4 (OMIM:610733, 19/53); Noonan syndrome (ORPHA:648, very frequent)
- DHX9: intellectual developmental disorder, autosomal dominant 75 (OMIM:620988, 1/1)
- NALCN: Freeman-Sheldon syndrome (ORPHA:2053, frequent); Congenital limbs-face contractures-hypotonia-developmental delay syndrome (ORPHA:562528, occasional); Sheldon-Hall syndrome (ORPHA:1147, frequent)
- RPS15A: Diamond-Blackfan anemia (ORPHA:124, occasional)
- BUD23: Williams syndrome (ORPHA:904, very frequent)
- SATB2: 2q32q33 deletion syndrome (ORPHA:251019, very frequent); chromosome 2q32-q33 deletion syndrome (OMIM:612313)
- MT-TS1: MERRF (ORPHA:551, frequent); MELAS (ORPHA:550, frequent)
- BMP2: short stature, facial dysmorphism, and skeletal anomalies with or without cardiac anomalies 1 (OMIM:617877, 8/11); 20p12.3 microdeletion syndrome (ORPHA:261295, frequent)
- NCAPD3: Autosomal recessive primary microcephaly (ORPHA:2512, very frequent); microcephaly 22, primary, autosomal recessive (OMIM:617984, 1/2)
- FANCF: Fanconi anemia (ORPHA:84, very frequent); Fanconi anemia complementation group F (OMIM:603467, 3/4)
- SYNGAP1: Non-specific early-onset epileptic encephalopathy (ORPHA:442835, occasional)
- NOG (noggin): Tarsal-carpal coalition syndrome (ORPHA:1412, very frequent)
- TNNI2: Sheldon-Hall syndrome (ORPHA:1147, frequent); distal arthrogryposis type 2B1 (OMIM:601680)
- GJB3: Erythrokeratodermia variabilis (ORPHA:317, very frequent)
- RSPH9: primary ciliary dyskinesia 12 (OMIM:612650)
- FAM50A: Armfield syndrome (OMIM:300261)
- AMMECR1: midface hypoplasia, hearing impairment, elliptocytosis, and nephrocalcinosis (OMIM:300990, 3/3)
- KCNH5: Non-specific early-onset epileptic encephalopathy (ORPHA:442835, occasional)
- METTL27: Williams syndrome (ORPHA:904, very frequent)
- MAD2L2: Fanconi anemia (ORPHA:84, very frequent); Fanconi anemia complementation group V (OMIM:617243, 1/1)
- SPINK5: Netherton syndrome (ORPHA:634, occasional); Netherton syndrome (OMIM:256500, 7/7)
- ALDOA: glycogen storage disease due to aldolase A deficiency (OMIM:611881)
- TBX3: Ulnar-mammary syndrome (ORPHA:3138, frequent)
- MYMK: Carey-Fineman-Ziter syndrome (ORPHA:1358, frequent)
- MSTO1: Mitochondrial myopathy-cerebellar ataxia-pigmentary retinopathy syndrome (ORPHA:502423, frequent); mitochondrial myopathy-cerebellar ataxia-pigmentary retinopathy syndrome (OMIM:617675)
- NRTN: Hirschsprung disease (ORPHA:388, occasional)
- TBL2: Williams syndrome (ORPHA:904, very frequent)
- KMT2D (lysine methyltransferase 2D): choanal atresia-athelia-hypothyroidism-delayed puberty-short stature syndrome (OMIM:620186, 1/9); Kabuki syndrome (ORPHA:2322, frequent); Kabuki syndrome 1 (OMIM:147920, 11/20)
- MECP2: Rett syndrome (OMIM:312750); Proximal Xq28 duplication syndrome (ORPHA:1762, very frequent); X-linked intellectual disability-psychosis-macroorchidism syndrome (ORPHA:3077, frequent)
- PEX12: Infantile Refsum disease (ORPHA:772, very frequent); Neonatal adrenoleukodystrophy (ORPHA:44, very frequent); Zellweger syndrome (ORPHA:912, very frequent)
- WNT5A (Wnt family member 5A): autosomal dominant Robinow syndrome 1 (OMIM:180700, 6/6); Autosomal dominant Robinow syndrome (ORPHA:3107, frequent)
- PGM3: PGM3-CDG (ORPHA:443811, very rare)
- STAT6: hyper-IgE syndrome 6, autosomal dominant, with recurrent infections (OMIM:620532, 7/16)
- COL6A2: Myosclerosis, Autosomal Recessive (OMIM:255600, 1/2)
- MBTPS2: IFAP syndrome 1, with or without BRESHECK syndrome (OMIM:308205)
- PHKB: glycogen storage disease IXb (OMIM:261750, 3/15); Glycogen storage disease due to liver and muscle phosphorylase kinase deficiency (ORPHA:79240, occasional)
- MYO5B: cholestasis, progressive familial intrahepatic, 10 (OMIM:619868, 1/5)
- MCM3AP: peripheral neuropathy, autosomal recessive, with or without impaired intellectual development (OMIM:618124, 3/9)
- PROKR2: Septo-optic dysplasia spectrum (ORPHA:3157, frequent); Pituitary stalk interruption syndrome (ORPHA:95496, very frequent)
- BRCA2: Fanconi anemia (ORPHA:84, very frequent); Fanconi anemia complementation group D1 (OMIM:605724)
- EBF3: hypotonia, ataxia, and delayed development syndrome (OMIM:617330, 2/8); Distal deletion 10q syndrome (ORPHA:96148, occasional)
- USP7 (ubiquitin specific peptidase 7): Hao-Fountain syndrome due to 16p13.2 microdeletion (ORPHA:500055, frequent)
- HMGA2: 12q14 microdeletion syndrome (ORPHA:94063, very frequent)
- TCIRG1: Dysosteosclerosis (ORPHA:1782, very frequent)
- PPM1D: intellectual developmental disorder with gastrointestinal difficulties and high pain threshold (OMIM:617450, 9/12)
- FLNB (filamin B): Larsen syndrome (ORPHA:503, occasional); Larsen syndrome (OMIM:150250, 14/20)
- KCNJ5: Andersen-Tawil syndrome (ORPHA:37553, frequent)
- WASHC5: 3C syndrome (ORPHA:7, frequent)
- MCM7: Autosomal recessive primary microcephaly (ORPHA:2512, very frequent)
- GARS1: spinal muscular atrophy, infantile, James type (OMIM:619042, 2/2)

Identifier: HP:0004322
Synonyms: Decreased body height; Height less than 3rd percentile; Small stature; Stature below 3rd percentile
Parent terms: is a Abnormality of body height; is a Growth delay
Child terms with annotated genes: Pituitary dwarfism (10); Disproportionate short stature (144); Proportionate short stature (158); Birth length less than 3rd percentile (16)
